Organism: Homo sapiens
Source: Probes & Drugs

Targets (5):
- PIK3CA (phosphatidylinositol-4,5-bisphosphate 3-kinase catalytic subunit alpha): biochemical pActivity 7.14
- PIK3CD (phosphatidylinositol-4,5-bisphosphate 3-kinase catalytic subunit delta): biochemical pActivity 6.7
- PIK3CB (phosphatidylinositol-4,5-bisphosphate 3-kinase catalytic subunit beta): biochemical pActivity 5.63
- PIK3CG (phosphatidylinositol-4,5-bisphosphate 3-kinase catalytic subunit gamma): biochemical pActivity 6.42
- AKT1 (AKT serine/threonine kinase 1): cellular pActivity 7.48

Compound: NVP-BBD130
